Organism: Homo sapiens
Source: Human Reference Atlas ASCT+B tables
Organ: allen brain
References: Bakken, Trygve E et al. 2021. “Comparative Cellular Analysis of Motor Cortex in Human, Marmoset and Mouse.” Nature 598 (7879): 111–19. https://doi.org/10.1038/s41586-021-03465-8.; https://doi.org/10.1038/s41586-021-03465-8

Gene markers (3):
- KLHL14 (kelch like family member 14)
- NDST4 (N-deacetylase and N-sulfotransferase 4)
- SLC17A8 (solute carrier family 17 member 8)

Cell type: Inh L5-6 SST KLHL1, allen brain
Located in: Primary motor cortex
